Relations of Homo sapiens SOX17 in MSigDB transcription factor motif sets, through Pathway Commons

SOX17 has its expression controlled by FOXA1; MAZ; SP1; TCF3.